startle
Homo sapiens, Harmonizome dataset GeneRIF Biological Term Annotations

Set type: biological term
Association: gene-biological term associations from literature-supported statements describing functions of genes
Measurement: association by literature curation

Genes (17):
- STMN1 (stathmin 1)
- NRG1 (neuregulin 1)
- ADCYAP1R1 (ADCYAP receptor type I)
- COMT (catechol-O-methyltransferase)
- DRD4 (dopamine receptor D4)
- GNAS (GNAS complex locus)
- TPH2 (tryptophan hydroxylase 2)
- HTR2A (5-hydroxytryptamine receptor 2A)
- SLC6A5 (solute carrier family 6 member 5)
- CTBP2 (C-terminal binding protein 2)
- SLC6A4 (solute carrier family 6 member 4)
- FAAH (fatty acid amide hydrolase)
- SLC6A3 (solute carrier family 6 member 3)
- ERBB4 (erb-b2 receptor tyrosine kinase 4)
- ADORA2A (adenosine A2a receptor)
- PSEN1 (presenilin 1)
- ATP1A2 (ATPase Na+/K+ transporting subunit alpha 2)
